# ceramide 1-phosphate binding

Organism: Rattus norvegicus
Source: Gene Ontology annotations
Aspect: molecular function
Evidence codes: IBA biological aspect of ancestor; ISO sequence orthology; ISS sequence or structural similarity

Binding to ceramide 1-phosphate.

Genes annotated directly (2):
- Cptp (ceramide-1-phosphate transfer protein): enables, ISS; IBA; ISO
- Pla2g4a (phospholipase A2 group 4A): enables, ISS; ISO

Genes annotated directly: enables, IBA (4):
- ENSRNOG00000064148
- Gltp (glycolipid transfer protein)
- Gltpd2 (glycolipid transfer protein domain containing 2)
- Plekha8 (pleckstrin homology domain containing A8)

Identifier: GO:1902387
Parent terms: is a phospholipid binding; is a anion binding; is a ceramide binding
